# MP:0002090 abnormal vision

Organism: Mus musculus
Source: Enrichr library MGI Mammalian Phenotype 2017
Set type: genes associated with a phenotype

Genes (35):
Fgf9 Crhr1 Elovl4 Tyr Bfsp2 Ndufs4 Gja10 Tmem218 Cln5 Opn1mw Map1b Ntrk2 Drd1 Nxnl1 Trpm1 Cyp7a1 Slc6a6 Rho Opa1 Zscan10 Lpcat1 Lrp5 Egr1 Dnajc5 Cacna1f
Adgrv1 Drd4 Dnase2b Lrit3 Plcb4 Opa3 Fam161a Tenm2 Erc2 Hexa
